Phenotype: glomerulus hemorrhage
Species: Mus musculus
Database: Mouse Genome Informatics, Mammalian Phenotype annotations of single-gene genotypes
Description: bleeding in the renal glomerulus
Identifier: MP:0011437
Synonyms: glomerular bleeding; glomerulus haemorrhage; intraglomerular haemorrhage; intraglomerular hemorrhage
Parent terms: is a kidney hemorrhage

Genes whose perturbation gives this phenotype (5):
- Crim1 (cysteine rich transmembrane BMP regulator 1): Crim1<Gt(KST264)Byg>/Crim1<Gt(KST264)Byg> PMID:17460146; Crim1<Gt(KST264)Byg>/Crim1<+> PMID:17460146
- Foxc2 (forkhead box C2): Foxc2<tm1Miu>/Foxc2<tm1Miu> PMID:16498405
- Col4a3 (collagen, type IV, alpha 3): Col4a3<tm1Dec>/Col4a3<tm1Dec> PMID:20197625
- Gpr4 (G protein-coupled receptor 4): Gpr4<tm1Witt>/Gpr4<tm1Witt> PMID:17145776
- Pdgfrb (platelet derived growth factor receptor, beta polypeptide): Pdgfrb<tm1Sor>/Pdgfrb<tm1Sor> PMID:7958864; Pdgfrb<tm2Sor>/Pdgfrb<tm2Sor> PMID:7958864
